Gene list: small embryonic telencephalon
Species: Mus musculus (genes given as human orthologs)
Database: Harmonizome dataset MPO Gene-Phenotype Associations
Description: reduced size of the paired diverticula of the embryonic telencephalon, from which the forebrain develops (Mammalian Phenotype Ontology, MP_0000936)
Link: http://www.informatics.jax.org/searches/Phat.cgi?id=MP:0000936
Set type: phenotype
Association: gene-phenotype associations from phenotyping studies of knockout mice
Measurement: association by various assays depending on phenotype

Genes (15):
NUMB, HSD17B7, REST, APAF1, PGAP1, HHEX, MECOM, TCTN1, FGF8, PSEN1, FOXG1, LRP2, HHAT, PAX3, HESX1
